regulation of testosterone biosynthetic process
Sus scrofa, Gene Ontology annotations

Any process that modulates the frequency, rate or extent of testosterone biosynthetic process.

Identifier: GO:2000224
Parent terms: is a regulation of ketone biosynthetic process; is a regulation of steroid biosynthetic process
Regulates: regulates testosterone biosynthetic process
Child terms with annotated genes: negative regulation of testosterone biosynthetic process (2)
Aspect: biological process
Evidence codes: IEA electronic annotation; ISS sequence or structural similarity

Genes annotated directly (2):
- CREB1 (cAMP responsive element binding protein 1): involved in, IEA
- BGLAP (bone gamma-carboxyglutamate protein): involved in, ISS

Further genes annotated to more specific terms (2):
- FANCD2OS (FANCD2 opposite strand)
- GGCX (gamma-glutamyl carboxylase)
